Disease: spermatogenic failure 51
Species: Homo sapiens
Database: Rat Genome Database disease ontology annotations
Description: A spermatogenic failure characterized by severe asthenoteratozoospermia with multiple morphologic abnormalities of the flagella resulting in reduced to absent motility that has material basis in homozygous or compound heterozygous mutation in the CFAP91 gene on chromosome 3q13.33.
Identifier: DOID:0112273
Synonyms: CFAP91-related condition; SPGF51
Parent terms: is a autosomal recessive disease; is a spermatogenic failure
Evidence codes: IAGP association of genotype and phenotype

Genes annotated directly (1):
- CFAP91 (cilia and flagella associated protein 91): IAGP from ClinVar; IAGP from OMIM; IAGP from ClinVar PMID:25741868
